Night blindness, congenital stationary, type 1
Homo sapiens, DisGeNET, curated associations

UMLS: C3501847
Class: Disease or Syndrome

Associated genes (12):
- CACNA1F (calcium voltage-gated channel subunit alpha1 F): score 0.30; CTD; 0 papers
- GNAT1 (G protein subunit alpha transducin 1): score 0.30; CTD; 0 papers
- GNB3 (G protein subunit beta 3): score 0.30; CTD; 0 papers
- GRM6 (glutamate metabotropic receptor 6): score 0.30; CTD; 0 papers
- TRPM1 (transient receptor potential cation channel subfamily M member 1): score 0.30; CTD; 0 papers
- PDE6B (phosphodiesterase 6B): score 0.30; CTD; 1 papers
- RHO (rhodopsin): score 0.30; CTD; 1 papers
- SAG (S-antigen visual arrestin): score 0.30; CTD; 1 papers
- SLC24A1 (solute carrier family 24 member 1): score 0.30; CTD; 0 papers
- NYX (nyctalopin): score 0.30; CTD; 0 papers
- LRIT3 (leucine rich repeat, Ig-like and transmembrane domains 3): score 0.30; CTD; 0 papers
- GPR179 (G protein-coupled receptor 179): score 0.30; CTD; 0 papers
